regulation of cytokinesis
Arabidopsis thaliana, Gene Ontology annotations

Any process that modulates the frequency, rate or extent of the division of the cytoplasm of a cell and its separation into two daughter cells.

Identifier: GO:0032465
Synonyms: regulation of cell cycle cytokinesis
Parent terms: is a regulation of cell cycle process; is a regulation of cell division
Regulates: regulates cytokinesis
Child terms with annotated genes: positive regulation of cytokinesis (1)
Aspect: biological process
Evidence codes: IBA biological aspect of ancestor; IGI genetic interaction; IMP mutant phenotype

Genes annotated directly (5):
- AUR1 (ataurora1): involved in, IBA
- AUR2 (ataurora2): involved in, IBA
- AUR3 (ataurora3): involved in, IBA
- MYB3R-4 (myb domain protein 3r-4): involved in, IGI with PC-MYB1 PMID:17287251; IMP PMID:25806785
- PC-MYB1 (Homeodomain-like protein): involved in, IGI with MYB3R-4 PMID:17287251

Further genes annotated to more specific terms (1):
NEDD1
